microRNA set: constitutive protein ectodomain proteolysis (GO:0051089)
Species: Mus musculus
Database: miEAA, GO Annotations indirect mature

microRNAs (9):
mmu-miR-7b-5p, mmu-miR-15a-5p, mmu-miR-340-5p, mmu-miR-301b-3p, mmu-miR-136-5p, mmu-miR-9-5p, mmu-miR-17-5p, mmu-miR-297a-5p, mmu-miR-324-3p
